Organism: Homo sapiens
Source: GenCC gene-disease validity submissions

Genes (1):
- DCDC2 (doublecortin domain containing 2): limited (autosomal recessive, Ambry Genetics); limited (unknown, Labcorp Genetics (formerly Invitae)) PMID:16244493 PMID:25601850; limited (autosomal recessive, PanelApp Australia) PMID:25130614 PMID:25601850

Disease: autosomal recessive nonsyndromic hearing loss 66
Identifier: MONDO:0012442
